Organism: Homo sapiens
Source: Harmonizome dataset Sanger Dependency Map Cancer Cell Line Proteomics
Set type: cell line
Association: gene-cell line associations by differential expression of genes across cell lines
Measurement: protein expression by mass spectrometry

Higher abundance (100):
- ABHD6 (abhydrolase domain containing 6, acylglycerol lipase)
- ACTA1 (actin alpha 1, skeletal muscle)
- ACTBL2 (actin beta like 2)
- ALDH1L1 (aldehyde dehydrogenase 1 family member L1)
- ALDH1L2 (aldehyde dehydrogenase 1 family member L2)
- ALG1 (ALG1 chitobiosyldiphosphodolichol beta-mannosyltransferase)
- ANKHD1 (ankyrin repeat and KH domain containing 1)
- ATXN7L3B (ataxin 7 like 3B)
- BAZ2A (bromodomain adjacent to zinc finger domain 2A)
- BRD1 (bromodomain containing 1)
- CABP7 (calcium binding protein 7)
- CALD1 (caldesmon 1)
- CALR (calreticulin)
- CALU (calumenin)
- CENPF (centromere protein F)
- CHPF (chondroitin polymerizing factor)
- CKAP4 (cytoskeleton associated protein 4)
- COL12A1 (collagen type XII alpha 1 chain)
- COL14A1 (collagen type XIV alpha 1 chain)
- COL1A1 (collagen type I alpha 1 chain)
- COL5A1 (collagen type V alpha 1 chain)
- COL5A2 (collagen type V alpha 2 chain)
- COL6A1 (collagen type VI alpha 1 chain)
- COL6A2 (collagen type VI alpha 2 chain)
- COL6A3 (collagen type VI alpha 3 chain)
- CPQ (carboxypeptidase Q)
- CRTAP (cartilage associated protein)
- CSPG4 (chondroitin sulfate proteoglycan 4)
- CYB5R3 (cytochrome b5 reductase 3)
- DDX51 (DEAD-box helicase 51)
- DNAAF5 (dynein axonemal assembly factor 5)
- ELMO2 (engulfment and cell motility 2)
- EMC4 (ER membrane protein complex subunit 4)
- FKBP10 (FKBP prolyl isomerase 10)
- FKBP11 (FKBP prolyl isomerase 11)
- FKBP9 (FKBP prolyl isomerase 9)
- FN1 (fibronectin 1)
- GCC2 (GRIP and coiled-coil domain containing 2)
- GLT8D1 (glycosyltransferase 8 domain containing 1)
- GOLIM4 (golgi integral membrane protein 4)
- GPR107 (G protein-coupled receptor 107)
- GPX8 (glutathione peroxidase 8 (putative))
- GUF1 (GTP binding elongation factor GUF1)
- HSPB6 (heat shock protein family B (small) member 6)
- IFT20 (intraflagellar transport 20)
- ITIH3 (inter-alpha-trypsin inhibitor heavy chain 3)
- KIF11 (kinesin family member 11)
- LAS1L (LAS1 like ribosome biogenesis factor)
- LMAN1 (lectin, mannose binding 1)
- LRP1 (LDL receptor related protein 1)
- LRWD1 (leucine rich repeats and WD repeat domain containing 1)
- MAP2 (microtubule associated protein 2)
- MAP2K6 (mitogen-activated protein kinase kinase 6)
- METTL1 (methyltransferase 1, tRNA methylguanosine)
- MMS19 (MMS19 cytosolic iron-sulfur assembly component)
- MOV10 (Mov10 RNA helicase)
- MYDGF (myeloid derived growth factor)
- MYOZ2 (myozenin 2)
- NOTCH3 (notch receptor 3)
- NUCB2 (nucleobindin 2)
- OXSM (3-oxoacyl-ACP synthase, mitochondrial)
- P3H1 (prolyl 3-hydroxylase 1)
- P3H3 (prolyl 3-hydroxylase 3)
- P4HA1 (prolyl 4-hydroxylase subunit alpha 1)
- P4HA2 (prolyl 4-hydroxylase subunit alpha 2)
- PCOLCE (procollagen C-endopeptidase enhancer)
- PDGFRB (platelet derived growth factor receptor beta)
- PDIA5 (protein disulfide isomerase family A member 5)
- PIGK (phosphatidylinositol glycan anchor biosynthesis class K)
- PLA2G15 (phospholipase A2 group XV)
- PLOD1 (procollagen-lysine,2-oxoglutarate 5-dioxygenase 1)
- PLOD3 (procollagen-lysine,2-oxoglutarate 5-dioxygenase 3)
- PPIB (peptidylprolyl isomerase B)
- PPIC (peptidylprolyl isomerase C)
- PPIP5K2 (diphosphoinositol pentakisphosphate kinase 2)
- PPL (periplakin)
- PPP2R2A (protein phosphatase 2 regulatory subunit Balpha)
- RAB1A (RAB1A, member RAS oncogene family)
- RAB23 (RAB23, member RAS oncogene family)
- RAB2A (RAB2A, member RAS oncogene family)
- RAB35 (RAB35, member RAS oncogene family)
- RCN3 (reticulocalbin 3)
- RNF220 (ring finger protein 220)
- SARM1 (sterile alpha and TIR motif containing 1)
- SDC2 (syndecan 2)
- SEC23A (SEC23 homolog A, COPII component)
- SEC24D (SEC24 homolog D, COPII component)
- SERPINH1 (serpin family H member 1)
- SPARC (secreted protein acidic and cysteine rich)
- SSR1 (signal sequence receptor subunit 1)
- TBL2 (transducin beta like 2)
- TMED10 (transmembrane p24 trafficking protein 10)
- TMED9 (transmembrane p24 trafficking protein 9)
- TMEM259 (transmembrane protein 259)
- TPM1 (tropomyosin 1)
- TPM2 (tropomyosin 2)
- TPM4 (tropomyosin 4)
- TTC3 (tetratricopeptide repeat domain 3)
- WDR11 (WD repeat domain 11)
- WDR48 (WD repeat domain 48)

Lower abundance (99):
- ACAT2 (acetyl-CoA acetyltransferase 2)
- ACP1 (acid phosphatase 1)
- ADGB (androglobin)
- AFF2 (ALF transcription elongation factor 2)
- AHRR (aryl hydrocarbon receptor repressor)
- AKAP1 (A-kinase anchoring protein 1)
- ANKMY2 (ankyrin repeat and MYND domain containing 2)
- ASH2L (ASH2 like, histone lysine methyltransferase complex subunit)
- BABAM1 (BRISC and BRCA1 A complex member 1)
- BCCIP (BRCA2 and CDKN1A interacting protein)
- BPTF (bromodomain PHD finger transcription factor)
- C5orf24 (chromosome 5 open reading frame 24)
- CDC40 (cell division cycle 40)
- CDC5L (cell division cycle 5 like)
- CDKN2AIP (CDKN2A interacting protein)
- CELF1 (CUGBP Elav-like family member 1)
- CEP295NL (CEP295 N-terminal like)
- CHD4 (chromodomain helicase DNA binding protein 4)
- CLNS1A (chloride nucleotide-sensitive channel 1A)
- CNOT3 (CCR4-NOT transcription complex subunit 3)
- COIL (coilin)
- COMMD2 (COMM domain containing 2)
- CPSF4 (cleavage and polyadenylation specific factor 4)
- CSNK1D (casein kinase 1 delta)
- DDX56 (DEAD-box helicase 56)
- DYNLT1 (dynein light chain Tctex-type 1)
- EIF4G3 (eukaryotic translation initiation factor 4 gamma 3)
- ERN2 (endoplasmic reticulum to nucleus signaling 2)
- FIP1L1 (factor interacting with PAPOLA and CPSF1)
- GAPVD1 (GTPase activating protein and VPS9 domains 1)
- GATC (glutamyl-tRNA amidotransferase subunit C)
- GSK3B (glycogen synthase kinase 3 beta)
- HEBP2 (heme binding protein 2)
- HLA-E (major histocompatibility complex, class I, E)
- HNRNPF (heterogeneous nuclear ribonucleoprotein F)
- HOXB1 (homeobox B1)
- IK (IK cytokine)
- INCENP (inner centromere protein)
- KIF16B (kinesin family member 16B)
- LEO1 (LEO1 component of Paf1/RNA polymerase II complex)
- LRRC34 (leucine rich repeat containing 34)
- MAK16 (MAK16 homolog)
- MAN1A1 (mannosidase alpha class 1A member 1)
- MCDR3 (macular dystrophy, retinal 3)
- MFAP1 (microfibril associated protein 1)
- MYT1L (myelin transcription factor 1 like)
- NCAPD2 (non-SMC condensin I complex subunit D2)
- NFYC (nuclear transcription factor Y subunit gamma)
- NHERF1 (NHERF family PDZ scaffold protein 1)
- NOSIP (nitric oxide synthase interacting protein)
- PAFAH1B2 (platelet activating factor acetylhydrolase 1b catalytic subunit 2)
- PCMT1 (protein-L-isoaspartate (D-aspartate) O-methyltransferase)
- PGP (phosphoglycolate phosphatase)
- POLR1C (RNA polymerase I and III subunit C)
- POLR2F (RNA polymerase II, I and III subunit F)
- POLR2I (RNA polymerase II subunit I)
- PPA1 (inorganic pyrophosphatase 1)
- PPIL4 (peptidylprolyl isomerase like 4)
- PPP2CA (protein phosphatase 2 catalytic subunit alpha)
- PRRC2A (proline rich coiled-coil 2A)
- PUM1 (pumilio RNA binding family member 1)
- RAD23A (RAD23 nucleotide excision repair protein A)
- RANBP3 (RAN binding protein 3)
- RANGAP1 (Ran GTPase activating protein 1)
- RBBP6 (RB binding protein 6, ubiquitin ligase)
- RBM14 (RNA binding motif protein 14)
- RBM15 (RNA binding motif protein 15)
- RBM45 (RNA binding motif protein 45)
- RCOR1 (REST corepressor 1)
- RFC2 (replication factor C subunit 2)
- SCAF1 (SR-related CTD associated factor 1)
- SEC23B (SEC23 homolog B, COPII component)
- SENP3 (SUMO specific peptidase 3)
- SLC25A10 (solute carrier family 25 member 10)
- SLX9 (SLX9 ribosome biogenesis factor)
- SMAP1 (small ArfGAP 1)
- SMC1A (structural maintenance of chromosomes 1A)
- SMC3 (structural maintenance of chromosomes 3)
- SNORA49 (small nucleolar RNA, H/ACA box 49)
- SRGAP2 (SLIT-ROBO Rho GTPase activating protein 2)
- SRRM2 (serine/arginine repetitive matrix 2)
- STAM (signal transducing adaptor molecule)
- STX8 (syntaxin 8)
- SUMO1 (small ubiquitin like modifier 1)
- SUPT6H (SPT6 homolog, histone chaperone and transcription elongation factor)
- TFAM (transcription factor A, mitochondrial)
- THOC3 (THO complex subunit 3)
- TIMCC (TIM double twin CX3C motif chaperone)
- TIMM8B (translocase of inner mitochondrial membrane 8 homolog B)
- TMA16 (translation machinery associated 16 homolog)
- TMEM126B (transmembrane protein 126B)
- TMPO (thymopoietin)
- TOP2A (DNA topoisomerase II alpha)
- TRIM56 (tripartite motif containing 56)
- UBE2A (ubiquitin conjugating enzyme E2 A)
- UBE2K (ubiquitin conjugating enzyme E2 K)
- WDR5 (WD repeat domain 5)
- WDR70 (WD repeat domain 70)
- ZDHHC5 (zDHHC palmitoyltransferase 5)

Gene set: D-392MG
Link: https://cellmodelpassports.sanger.ac.uk/passports/SIDM00542
